Disease: Short Stature, Amelogenesis Imperfecta, and Skeletal Dysplasia with Scoliosis
Species: Homo sapiens
Database: Rat Genome Database disease ontology annotations
Description: Short stature, amelogenesis imperfecta, and skeletal dysplasia with scoliosis (SSASKS) is characterized by disproportionate short stature, defective tooth enamel formation, and skeletal dysplasia with severe scoliosis in some patients. Variable features include facial dysmorphism, moderate hearing impairment, and mildly impaired intellectual development. SSASKS is caused by homozygous or compound heterozygous mutation in the SLC10A7 gene (611459) on chromosome 4q31. (OMIM)
Identifier: DOID:9000420
Synonyms: SSASKS
Parent terms: is a scoliosis; is a amelogenesis imperfecta; is a osteochondrodysplasia; is a Growth Disorders
Evidence codes: IAGP association of genotype and phenotype

Genes annotated directly (1):
- SLC10A7 (solute carrier family 10 member 7): IAGP from ClinVar; IAGP from OMIM; IAGP from ClinVar PMID:25741868; 1 more
